Organism: Bos taurus
Source: Gene Ontology annotations
Aspect: biological process
Evidence codes: ISS sequence or structural similarity

Genes annotated directly (2):
- CD14 (CD14 molecule): involved in, ISS
- TLR2 (toll like receptor 2): involved in, ISS

GO term: cellular response to triacyl bacterial lipopeptide
Any process that results in a change in state or activity of a cell (in terms of movement, secretion, enzyme production, gene expression, etc.) as a result of a triacylated bacterial lipopeptide stimulus.
Identifier: GO:0071727
Synonyms: cellular response to triacylated bacterial lipoprotein
Parent terms: is a cellular response to bacterial lipopeptide; is a response to triacyl bacterial lipopeptide
